alpha-2 macroglobulin receptor activity (GO:0016964)
Homo sapiens, miEAA, GO Annotations indirect mature

microRNAs (6):
hsa-miR-1-3p, hsa-miR-205-5p, hsa-miR-335-5p, hsa-miR-338-5p, hsa-miR-545-3p, hsa-miR-9-5p
